microRNA set: Bhlhe41
Species: Mus musculus
Database: miEAA, NPInter mature

microRNAs (8):
- mmu-miR-106a-5p
- mmu-miR-106b-3p
- mmu-miR-142a-3p
- mmu-miR-17-3p
- mmu-miR-20a-3p
- mmu-miR-20b-3p
- mmu-miR-6383
- mmu-miR-93-3p
